# heme transmembrane transport

Organism: Macaca mulatta
Source: Gene Ontology annotations
Aspect: biological process
Evidence codes: IEA electronic annotation

The process in which heme, any compound of iron complexed in a porphyrin (tetrapyrrole) ring, is transported from one side of a membrane to the other by means of some agent such as a transporter or pore.

Genes annotated directly (3):
- ABCB6 (ATP binding cassette subfamily B member 6): involved in, IEA
- ABCC5 (ATP binding cassette subfamily C member 5): involved in, IEA
- ATG9A (autophagy related 9A): involved in, IEA

Identifier: GO:0035351
Synonyms: heme membrane transport
Parent terms: is a heme transport; is a iron ion transmembrane transport
